Organism: Mus musculus
Source: miEAA, GO Annotations indirect mature

microRNAs (9):
mmu-miR-362-5p, mmu-miR-17-5p, mmu-miR-223-3p, mmu-miR-124-3p, mmu-miR-206-3p, mmu-miR-140-3p, mmu-miR-1a-3p, mmu-miR-26a-5p, mmu-miR-29b-1-5p

microRNA set: calcium-independent cell-matrix adhesion (GO:0007161)
